PPHLN1 (Homo sapiens): relations recorded in curated interaction databases

PPHLN1 interacts with ANAPC15 (BioGRID) [PMID 33961781]; ANKRD50 (BioGRID) [PMID 33961781]; ANLN (BioGRID) [PMID 31586073]; AP2M1 (IntAct/BioGRID) [PMID 26186194, 28514442, 33961781]; APOBEC3D (IntAct/BioGRID) [PMID 28514442, 33961781]; APP (BioGRID) [PMID 21832049]; ARGLU1 (IntAct) [PMID 30698747]; B2M (IntAct) [PMID 28169297]; BACH1 (IntAct/BioGRID) [PMID 26496610]; BCL2L1 (IntAct/BioGRID) [PMID 21900206]; BCLAF1 (IntAct/BioGRID) [PMID 26496610]; BMI1 (BioGRID) [PMID 24457600]; BRCA1 (IntAct/BioGRID) [PMID 22990118, 24981860]; BRD4 (BioGRID) [PMID 31239290, 32416067]; CASP5 (BioGRID) [PMID 12853457]; CBR1 (IntAct/BioGRID) [PMID 26496610]; CCDC57 (IntAct/BioGRID) [PMID 25416956]; CDC37 (IntAct/BioGRID) [PMID 21900206]; CDK6 (IntAct/BioGRID) [PMID 22094256]; CENPJ (IntAct/BioGRID) [PMID 26496610]; CEP135 (IntAct) [PMID 35709258]; CFAP141 (BioGRID) [PMID 33961781]; CHMP4C (BioGRID) [PMID 31586073]; CLK1 (BioGRID) [PMID 26167880]; CLK2 (IntAct/BioGRID) [PMID 23602568, 28514442, 33961781].
PPHLN1 interacts with CLK3 (IntAct/BioGRID) [PMID 28514442, 33961781]; CPSF6 (BioGRID) [PMID 35271311]; CUL7 (BioGRID) [PMID 31343991]; CUL9 (BioGRID) [PMID 31343991]; DAXX (BioGRID) [PMID 33961781]; DDX23 (BioGRID) [PMID 34079125]; DHX40 (BioGRID) [PMID 34079125]; DOT1L (BioGRID) [PMID 35850772]; ELAVL1 (BioGRID) [PMID 19322201, 29395067]; ERH (BioGRID) [PMID 33961781]; ESR1 (IntAct/BioGRID) [PMID 31527615]; ESR2 (BioGRID) [PMID 29509190]; EZH1 (BioGRID) [PMID 33961781]; FAM83H (IntAct/BioGRID) [PMID 26496610]; FBXO7 (BioGRID) [PMID 27503909]; FXR1 (IntAct/BioGRID) [PMID 21653829, 32296183]; GAGE5 (BioGRID) [PMID 33961781]; GATA4 (BioGRID) [PMID 35182466]; H2BC21 (BioGRID) [PMID 35271311]; H4C1 (BioGRID) [PMID 30804502]; H4C11 (BioGRID) [PMID 30804502]; H4C12 (BioGRID) [PMID 30804502]; H4C13 (BioGRID) [PMID 30804502]; H4C14 (BioGRID) [PMID 30804502]; H4C15 (BioGRID) [PMID 30804502].
PPHLN1 interacts with H4C16 (BioGRID) [PMID 30804502]; H4C2 (BioGRID) [PMID 30804502]; H4C3 (BioGRID) [PMID 30804502]; H4C4 (BioGRID) [PMID 30804502]; H4C5 (BioGRID) [PMID 30804502]; H4C6 (BioGRID) [PMID 30804502]; H4C8 (BioGRID) [PMID 30804502]; H4C9 (BioGRID) [PMID 30804502]; HMGN5 (BioGRID) [PMID 35271311]; HNRNPA1 (BioGRID) [PMID 34079125]; HNRNPC (BioGRID) [PMID 33961781]; HNRNPCL1 (BioGRID) [PMID 33961781]; HNRNPCL2 (BioGRID) [PMID 33961781]; HNRNPL (BioGRID) [PMID 28611215]; HNRNPLL (IntAct/BioGRID) [PMID 28514442, 33961781]; HNRNPUL2 (BioGRID) [PMID 33961781]; IFI16 (BioGRID) [PMID 25693804]; IFI6 (BioGRID) [PMID 33961781]; ITGB1BP2 (IntAct/BioGRID) [PMID 23414517]; ITGB3BP (IntAct/BioGRID) [PMID 26496610]; KIF14 (BioGRID) [PMID 31586073]; KIF20A (BioGRID) [PMID 31586073]; KIF23 (BioGRID) [PMID 31586073]; KLHL40 (IntAct/BioGRID) [PMID 28514442, 33961781]; L3MBTL1 (IntAct/BioGRID) [PMID 28514442, 33961781].
PPHLN1 interacts with LATS1 (BioGRID) [PMID 35941108]; LGALS3BP (IntAct/BioGRID) [PMID 28514442, 33961781]; LINC02910 (BioGRID) [PMID 33961781]; MALL (BioGRID) [PMID 33961781]; MAP7 (BioGRID) [PMID 33961781]; MATR3 (IntAct/BioGRID) [PMID 26496610]; MEN1 (BioGRID) [PMID 35850772]; METTL3 (IntAct/BioGRID) [PMID 26496610]; MFAP4 (BioGRID) [PMID 33961781]; MKI67 (IntAct/BioGRID) [PMID 26949251]; MOB2 (BioGRID) [PMID 37536630]; MOV10 (BioGRID) [PMID 22658674]; MPHOSPH8 (IntAct/DIP/BioGRID) [PMID 26022416, 26496610]; MTUS2 (IntAct/BioGRID) [PMID 25416956]; MYC (BioGRID) [PMID 36424410]; MYCN (BioGRID) [PMID 35013218]; NAGK (IntAct/BioGRID) [PMID 21900206]; NEDD1 (IntAct/BioGRID) [PMID 26496610]; NLE1 (BioGRID) [PMID 37689310]; NUP42 (BioGRID) [PMID 33961781]; NUP43 (BioGRID) [PMID 37689310]; NXF1 (BioGRID) [PMID 22658674, 29395067]; NXF2 (IntAct/BioGRID) [PMID 28514442, 33961781]; NXF2B (IntAct/BioGRID) [PMID 28514442, 33961781]; OGT (BioGRID) [PMID 32994395].
PPHLN1 interacts with P4HA3 (IntAct/BioGRID) [PMID 28514442, 33961781]; PABPC5 (BioGRID) [PMID 33961781]; PAXIP1 (BioGRID) [PMID 22990118]; PLEKHA4 (BioGRID) [PMID 31091453]; PPL (BioGRID) [PMID 12853457]; PPP1CC (IntAct/BioGRID) [PMID 26496610, 30344098]; PRMT1 (BioGRID) [PMID 34728620]; PRR3 (BioGRID) [PMID 33961781]; PTBP3 (BioGRID) [PMID 33961781]; PYHIN1 (BioGRID) [PMID 28077445]; RAF1 (BioGRID) [PMID 36244648]; RANBP9 (BioGRID) [PMID 35833506]; RBM39 (BioGRID) [PMID 28302793]; RBMS2 (BioGRID) [PMID 33961781]; RGMA (IntAct/BioGRID) [PMID 26496610]; SAA1 (BioGRID) [PMID 33961781]; SCRIB (BioGRID) [PMID 33961781]; SEPTIN8 (IntAct/BioGRID) [PMID 21900206]; SH3GL3 (IntAct/BioGRID) [PMID 31980649]; SHANK3 (IntAct/BioGRID) [PMID 21653829]; SHMT2 (BioGRID) [PMID 22658674]; SKAP1 (IntAct/BioGRID) [PMID 26186194, 28514442, 33961781]; SLX4 (BioGRID) [PMID 37071664]; SNCAIP (IntAct/BioGRID) [PMID 19730898]; SNRNP70 (BioGRID) [PMID 29802200].
PPHLN1 interacts with SNRPA (BioGRID) [PMID 35271311]; SNX27 (BioGRID) [PMID 34315543]; SQSTM1 (IntAct/BioGRID) [PMID 21900206]; SRPK2 (BioGRID) [PMID 26167880]; SRSF3 (BioGRID) [PMID 33961781]; SRSF6 (BioGRID) [PMID 33961781]; SSRP1 (BioGRID) [PMID 35271311]; TASOR (IntAct/DIP) [PMID 26022416]; THRAP3 (BioGRID) [PMID 33961781]; TIPARP (BioGRID) [PMID 35439318]; TMEM14B (BioGRID) [PMID 33961781]; TOMM20 (IntAct/BioGRID) [PMID 16169070]; TOP1 (BioGRID) [PMID 35271311]; TOPBP1 (BioGRID) [PMID 21466675]; TP53BP2 (IntAct/BioGRID) [PMID 21900206]; TRIM67 (BioGRID) [PMID 36215168]; TSGA10 (IntAct/BioGRID) [PMID 25416956]; UFD1 (IntAct/BioGRID) [PMID 21900206]; VCL (IntAct/BioGRID) [PMID 26496610]; VIM (BIND/IntAct/BioGRID) [PMID 15383276]; XRN2 (BioGRID) [PMID 29395067]; YWHAG (IntAct) [PMID 28514442]; YWHAH (IntAct/BioGRID) [PMID 28514442, 33961781]; ZC3H18 (IntAct/BioGRID) [PMID 28514442, 29298432, 33961781]; ZFC3H1 (IntAct/BioGRID) [PMID 28514442, 33961781].
PPHLN1 interacts with ZNF597 (IntAct/BioGRID) [PMID 26186194, 28514442, 33961781]; ZNF677 (BioGRID) [PMID 33961781]; ZRANB1 (BioGRID) [PMID 35944360].
PPHLN1 is in a complex with MPHOSPH8 (IntAct/CORUM) [PMID 14681455, 26022416, 33144593]; TASOR (IntAct/CORUM) [PMID 14681455, 26022416, 33144593].